# Myocardial Reperfusion Injury

Organism: Homo sapiens
Source: Harmonizome dataset HuGE Navigator Gene-Phenotype Associations
Set type: phenotype
Association: gene-phenotype associations by automated GWAS curation
Measurement: genetic association by text-mining

Genes (7):
- ALDH2 (aldehyde dehydrogenase 2 family member)
- ICAM1 (intercellular adhesion molecule 1)
- IL6 (interleukin 6)
- NUDT1 (nudix hydrolase 1)
- OGG1 (8-oxoguanine DNA glycosylase)
- SELE (selectin E)
- SOD2 (superoxide dismutase 2)
